increased prothrombin time
Mus musculus, Mouse Genome Informatics, Mammalian Phenotype annotations of single-gene genotypes

increased amount of time it takes plasma to clot after the addition of tissue factor e.g., platelet tissue factor, factor III, thromboplastin, CD142; measure of the quality of the extrinsic pathway of coagulation

Identifier: MP:0012356
Synonyms: prolonged prothrombin time
Parent terms: is a increased bleeding time; is a abnormal prothrombin time

Genes whose perturbation gives this phenotype (3):
- Emilin1 (elastin microfibril interfacer 1): Emilin1<tm1Gmb>/Emilin1<tm1Gmb> PMID:25658937
- F7 (coagulation factor VII): F7<tm1(tTA,tetO-F7)Edr>/F7<tm1(tTA,tetO-F7)Edr> PMID:16268461
- Txnip (thioredoxin interacting protein): Txnip<tm1Jjy>/Txnip<tm1Jjy> PMID:16254043
